# Abnormal globus pallidus morphology

Organism: Homo sapiens
Source: Human Phenotype Ontology gene annotations

An abnormality of the globus pallidus.

Genes with this phenotype in their diseases (10):
- COASY (Coenzyme A synthase): COASY protein-associated neurodegeneration (ORPHA:397725, very frequent)
- CST3 (cystatin C): autosomal dominant adult-onset leukodystrophy without amyloid angiopathy (OMIM:621214, 8/15)
- CYP27A1 (cytochrome P450 family 27 subfamily A member 1): Cerebrotendinous xanthomatosis (ORPHA:909, frequent)
- CYP2U1 (cytochrome P450 family 2 subfamily U member 1): Autosomal recessive spastic paraplegia type 56 (ORPHA:320411, occasional)
- IDH1 (isocitrate dehydrogenase (NADP(+)) 1): Metaphyseal chondromatosis with D-2-hydroxyglutaric aciduria (ORPHA:99646, occasional)
- IVD (isovaleryl-CoA dehydrogenase): Isovaleric acidemia (ORPHA:33, very rare)
- KCNQ2 (potassium voltage-gated channel subfamily Q member 2): KCNQ2-related developmental and epileptic encephalopathy (ORPHA:439218, frequent)
- MMUT (methylmalonyl-CoA mutase): methylmalonic aciduria due to methylmalonyl-CoA mutase deficiency (OMIM:251000)
- POLR2A (RNA polymerase II subunit A): neurodevelopmental disorder with hypotonia and variable intellectual and behavioral abnormalities (OMIM:618603, 2/16)
- SLC30A10 (solute carrier family 30 member 10): Cirrhosis-dystonia-polycythemia-hypermanganesemia syndrome (ORPHA:309854, frequent)

Further genes annotated to more specific terms (17):
- NAA60 (N-alpha-acetyltransferase 60, NatF catalytic subunit)
- FA2H (fatty acid 2-hydroxylase)
- PANK2 (pantothenate kinase 2)
- VPS41 (VPS41 subunit of HOPS complex)
- SLC44A1 (solute carrier family 44 member 1)
- GTPBP2 (GTP binding protein 2)
- NUDT2 (nudix hydrolase 2)
- FTH1 (ferritin heavy chain 1)
- FTL (ferritin light chain)
- CMPK2 (cytidine/uridine monophosphate kinase 2)
- GCDH (glutaryl-CoA dehydrogenase)
- KMT2B (lysine methyltransferase 2B)
- PLA2G6 (phospholipase A2 group VI)
- AGO1 (argonaute RISC component 1)
- C19orf12 (chromosome 19 open reading frame 12)
- VPS16 (VPS16 core subunit of CORVET and HOPS complexes)
- DLAT (dihydrolipoamide S-acetyltransferase)

Identifier: HP:0002453
Parent terms: is a Abnormal basal ganglia morphology
Child terms with annotated genes: Eye of the tiger anomaly of globus pallidus (10); Pallidal degeneration (1); Globus pallidus calcification (3); Globus pallidus hypointensity on susceptibility-weighted imaging (4)
